# syndromic microphthalmia 12

Organism: Caenorhabditis elegans
Source: Alliance of Genome Resources disease annotations
Evidence codes: IEA electronic annotation

A syndromic microphthalmia characterized by bilateral microphthalmia, pulmonary hypoplasia, and diaphragmatic hernia that has material basis in compound heterozygous or heterozygous mutation in the RARB gene on chromosome 3p24.2.

Associated genes (1):
- sex-1 (Steroid hormone receptor family member cnr14): implicated via orthology, IEA based on RARB (Hsa)

Identifier: DOID:0111800
Synonyms: MCOPS12; microphthalmia with or without pulmonary hypoplasia, diaphragmatic hernia, and/or cardiac defects
Parent terms: is a autosomal genetic disease; is a syndromic microphthalmia
